Gene list: papillary serous adenocarcinoma
Species: Homo sapiens
Database: Harmonizome dataset DISEASES Text-mining Gene-Disease Association Evidence Scores
Description: A papillary adenocarcinoma that derives_from epithelial cells originating in glandular tissue, which form complex papillary structures with psammoma bodies. (Human Disease Ontology, DOID_2632)
Set type: disease
Association: gene-disease associations from automated text-mining of biomedical literature
Measurement: association by text-mining

Genes (59):
BRCA1, TP53, BRCA2, PTGER4, CALB2, ERBB2, MID1, KRT7, CD86, KRT5, PGR, PEX2, KRT20, ESR1, PRKCD, KRAS, FUT4, MMP26, ATF3, MYO5A, NRAS, CCL25, ASL, DDIT4, MIRLET7B,
ANXA4, CDC25B, CASP10, HRAS, THBD, HMGA2, STMN1, CA6, ATP1A2, TIMP4, SNCG, ASPA, NKX2-1, ARID1A, WT1, CDC42SE2, TP73, REEP5, GNE, PHYH, APRT, HMGA1, GPX3, CDH13, RPS19,
BBS2, C1QBP, ERBB4, S100A4, PAX8, DICER1, CALD1, HNF1B, LPA
